Factor: ATF2 (activating transcription factor 2) (part 2 of 5)
Species: Homo sapiens
Database: GTRD 20.06
Method: at least one ChIP-seq meta-cluster of the factor in the promoter, -1000 to +100 bp from the transcription start site

Bound genes, continued:
CYB5R4, CYB5R5, CYBA, CYBC1, CYBRD1, CYC1, CYCS, CYFIP1, CYLC1, CYLC2, CYLD, CYLD-AS2, CYMP-AS1, CYP11B1, CYP1B1, CYP1B1-AS1, CYP20A1, CYP26A1, CYP2A6, CYP2C8, CYP2J2, CYP2R1, CYP2S1, CYP2U1, CYP39A1,
CYP3A7, CYP46A1, CYP4B1, CYP4F11, CYP4F12, CYP4F3, CYP4V2, CYP51A1, CYP51A1-AS1, CYREN, CYRIB, CYS1, CYSRT1, CYSTM1, CYTH1, CYTH2, CYTIP, CZIB, CZIB-DT, DAAM1, DAB1, DAB2, DACT1, DAD1, DAG1,
DAGLB, DALRD3, DANCR, DAP, DAPK1, DAPK3, DAPP1, DARS1, DARS1-AS1, DARS2, DAXX, DAZAP1, DAZAP2, DBF4B, DBI, DBIL5P, DBNDD2, DBNL, DBP, DBR1, DBT, DCAF11, DCAF12, DCAF13, DCAF15,
DCAF16, DCAF17, DCAF6, DCAF7, DCAF8, DCAKD, DCBLD1, DCBLD2, DCC, DCDC1, DCDC2, DCLRE1A, DCLRE1B, DCLRE1C, DCP1A, DCP1B, DCP2, DCPH1, DCTD, DCTN1, DCTN2, DCTN3, DCTN5, DCTN6-DT, DCTPP1,
DCUN1D1, DCUN1D2, DCUN1D3, DCUN1D5, DCXR, DCXR-DT, DDA1, DDAH2, DDB1, DDB2, DDHD1, DDI2, DDIT3, DDIT4, DDR1, DDR2, DDX1, DDX10, DDX11, DDX11-AS1, DDX11L10, DDX17, DDX18, DDX19A, DDX19A-DT,
DDX19B, DDX21, DDX23, DDX24, DDX27, DDX28, DDX39A, DDX39B, DDX39B-AS1, DDX3X, DDX41, DDX42, DDX43, DDX46, DDX47, DDX49, DDX5, DDX50, DDX51, DDX52, DDX54, DDX55, DDX56, DDX59, DDX6,
DDX60, DDX60L, DEAF1, DECR1, DEDD, DEDD2, DEF6, DEF8, DEFA8P, DEFB116, DEGS1, DEK, DELE1, DENND1A, DENND1B, DENND1C, DENND2A, DENND2B, DENND3, DENND3-AS1, DENND4A, DENND4B, DENND4C, DENND5A, DENND5B-AS1,
DENR, DEPDC1-AS1, DEPDC1B, DEPDC4, DEPDC5, DEPDC7, DERL1, DERL2, DERL3, DESI1, DESI2, DET1, DEXI, DFFA, DFFB, DGAT1, DGCR6L, DGCR8, DGKA, DGKD, DGKG, DGKH, DGKI, DGKZ, DGLUCY,
DGUOK, DHCR24, DHCR7, DHCR7-DT, DHDDS, DHDH, DHFR, DHFR2, DHODH, DHPS, DHRS1, DHRS12, DHRS13, DHRS4-AS1, DHRS4L2, DHRS7, DHRS7C, DHRS9, DHTKD1, DHX16, DHX29, DHX33, DHX34, DHX35, DHX36,
DHX37, DHX40, DHX57, DHX58, DHX8, DHX9, DIABLO, DIAPH1, DIAPH1-AS1, DIAPH3, DICER1, DICER1-AS1, DIDO1, DIMT1, DIMT1P1, DIO2, DIO3OS, DIP2B, DIPK1A, DIPK2A, DIS3, DIS3L2, DISC1, DISP1, DIXDC1,
DKK2, DLAT, DLD, DLEU2, DLG2, DLG3, DLG3-AS1, DLG4, DLGAP1, DLGAP1-AS4, DLGAP1-AS6, DLGAP2, DLGAP4, DLGAP5, DLL4, DLST, DLX2, DLX2-DT, DLX6, DMAC2, DMAC2L, DMAP1, DMBT1L1, DMC1, DMD,
DMKN, DMP1-AS1, DMPK, DMRT2, DMTF1, DMTF1-AS1, DMWD, DMXL1, DMXL2, DNA2, DNAAF1, DNAAF11, DNAAF19, DNAAF3, DNAAF3-AS1, DNAAF5, DNAH11, DNAH14, DNAH17, DNAH2, DNAH9, DNAI1, DNAI3, DNAI4, DNAI7,
DNAJA1, DNAJA2, DNAJA2-DT, DNAJA3, DNAJA4, DNAJA4-DT, DNAJB1, DNAJB11, DNAJB12, DNAJB13, DNAJB14, DNAJB2, DNAJB4, DNAJB5, DNAJB5-DT, DNAJB6, DNAJB8, DNAJB8-AS1, DNAJB9, DNAJC1, DNAJC10, DNAJC11, DNAJC14, DNAJC16, DNAJC17,
DNAJC18, DNAJC19, DNAJC2, DNAJC24, DNAJC25, DNAJC25-GNG10, DNAJC27, DNAJC27-AS1, DNAJC28, DNAJC30, DNAJC4, DNAJC5, DNAJC6, DNAJC7, DNAJC9-AS1, DNAL1, DNASE2, DNHD1, DNLZ, DNM1, DNM1L, DNM2, DNM3, DNMT1, DNMT3A,
DNPEP, DNPEP-AS1, DNTTIP1, DNTTIP2, DOC2A, DOCK10, DOCK4, DOCK5, DOCK6, DOCK7, DOCK7-DT, DOCK8, DOCK8-AS1, DOCK9, DOHH, DOK1, DOK2, DOLK, DOLPP1, DONSON, DOP1A, DOT1L, DPCD, DPF2, DPH1,
DPH3, DPH5, DPH5-DT, DPH6-DT, DPH7, DPM1, DPM2, DPP10-AS3, DPP3, DPP4, DPP6, DPP8, DPP9, DPY19L1, DPY19L3, DPY19L3-DT, DPY19L4, DPY30, DPYD-AS1, DPYSL2, DQX1, DR1, DRAM1, DRAP1, DRAXIN,
DRC10, DRC12, DRC3, DRC4, DRC8, DRC9, DRD3, DRG1, DRG2, DSCR9, DSE, DSG3, DSN1, DST, DSTYK, DTD1, DTD2, DTL, DTNA, DTNB, DTWD1, DTX1, DTX4, DUOX1, DUS1L,
DUS2, DUS3L, DUS4L, DUSP1, DUSP10, DUSP11, DUSP12, DUSP13B, DUSP16, DUSP18, DUSP19, DUSP22, DUSP23, DUSP28, DUSP3, DUSP5, DUSP6, DUSP8, DUT, DVL2, DVL3, DXO, DYM, DYNC1I2, DYNC1LI1,
DYNC2H1, DYNC2I1, DYNC2I2, DYNLL1, DYNLL2, DYNLRB1, DYNLRB2, DYNLT1, DYNLT2, DYNLT2B, DYNLT3, DYNLT4, DYRK1A, DYRK3, DYRK4, DZANK1, DZIP1L, DZIP3, E2F2, E2F3, E2F5, E2F6, E2F7, E4F1, EAF1,
EAF2, EAPP, EARS2, EBAG9, EBF1, EBI3, EBLN3P, EBNA1BP2, EBP, EBPL, ECD, ECE1, ECE2, ECEL1P2, ECH1, ECHDC1, ECHDC2, ECI1, ECM2, ECPAS, ECSIT, ECT2, EDA, EDC3, EDC4,
EDDM3B, EDEM2, EDRF1, EDRF1-DT, EEA1, EED, EEF1A1, EEF1A1P23, EEF1A1P45, EEF1AKMT2, EEF1AKMT3, EEF1B2, EEF1B2P3, EEF1D, EEF1E1, EEF1G, EEF1GP7, EEF2, EEFSEC, EFCAB13, EFCAB14, EFCAB14-AS1, EFCAB5, EFCAB6, EFCAB6-DT,
EFCAB7, EFEMP2, EFHB, EFHC1, EFHD2, EFL1, EFNA1, EFNA3, EFNA4, EFNA4-EFNA3, EFNA5, EFTUD2, EGF, EGFLAM-AS1, EGLN3, EGR1, EGR2, EGR3, EGR4, EHBP1, EHBP1L1, EHD1, EHD3, EHD4, EHF,
EHHADH, EHMT1, EHMT2, EI24, EID1, EID2B, EID3, EIF1, EIF1AD, EIF1AX, EIF1AY, EIF1B, EIF2A, EIF2AK1, EIF2AK3, EIF2AK3-DT, EIF2AK4, EIF2B1, EIF2B2, EIF2B3, EIF2B4, EIF2B5, EIF2D, EIF2S1, EIF2S2,
EIF2S3, EIF3A, EIF3B, EIF3D, EIF3E, EIF3F, EIF3G, EIF3H, EIF3IP2, EIF3J, EIF3J-DT, EIF3K, EIF3L, EIF3M, EIF4A1, EIF4A1P4, EIF4A2, EIF4A3, EIF4B, EIF4BP3, EIF4E, EIF4E1B, EIF4E2, EIF4E3, EIF4EBP1,
EIF4EBP2, EIF4EBP3, EIF4G1, EIF4G2, EIF4G3, EIF4H, EIF5, EIF5A, EIF5A2, EIF5B, EIF6, EIPR1, ELAC1, ELAC2, ELAVL1, ELAVL4, ELF1, ELF2, ELF3, ELF4, ELK1, ELK3, ELK4, ELL, ELL2,
ELL3, ELMO1, ELMO3, ELMOD3, ELN-AS1, ELOB, ELOVL1, ELOVL5, ELOVL6, ELP1, ELP2, ELP3, ELP4, ELP5, ELP6, ELSPBP1, EMC1, EMC1-AS1, EMC10, EMC2, EMC3, EMC4, EMC6, EMC7, EMC8,
EMC9, EMD, EME1, EME2, EMG1, EMG1-1, EMILIN2, EML1, EML2, EML3, EML5, EML6, EMSY, EMSY-DT, ENAH, ENC1, ENDOG, ENHO, ENKUR, ENO1, ENO1-AS1, ENO3, ENO4, ENOSF1, ENOX2,
ENPEP, ENPP1, ENPP2, ENPP3, ENPP7, ENSA, ENSG00000004866, ENSG00000064489, ENSG00000100101, ENSG00000105793, ENSG00000105889, ENSG00000111780, ENSG00000111850, ENSG00000112541, ENSG00000115239, ENSG00000116957, ENSG00000119812, ENSG00000120341, ENSG00000120709, ENSG00000122043, ENSG00000124224, ENSG00000124593, ENSG00000125899, ENSG00000130703, ENSG00000132204,
ENSG00000133961, ENSG00000137843, ENSG00000139323, ENSG00000140650, ENSG00000141858, ENSG00000141979, ENSG00000142539, ENSG00000144455, ENSG00000144785, ENSG00000145391, ENSG00000149557, ENSG00000150526, ENSG00000151327, ENSG00000152926, ENSG00000154874, ENSG00000158169, ENSG00000158482, ENSG00000159239, ENSG00000162840, ENSG00000163156, ENSG00000166272, ENSG00000166984, ENSG00000167774, ENSG00000167807, ENSG00000168852,
ENSG00000169084, ENSG00000169093, ENSG00000170919, ENSG00000171570, ENSG00000171714, ENSG00000172186, ENSG00000174840, ENSG00000176124, ENSG00000176882, ENSG00000177337, ENSG00000177822, ENSG00000180221, ENSG00000180385, ENSG00000181222, ENSG00000181227, ENSG00000181355, ENSG00000182057, ENSG00000182621, ENSG00000183929, ENSG00000184220, ENSG00000185074, ENSG00000186184, ENSG00000186301, ENSG00000186448, ENSG00000186854,
ENSG00000188002, ENSG00000188185, ENSG00000188223, ENSG00000188365, ENSG00000189423, ENSG00000196096, ENSG00000196295, ENSG00000196605, ENSG00000196741, ENSG00000196826, ENSG00000196951, ENSG00000197099, ENSG00000197536, ENSG00000197744, ENSG00000197912, ENSG00000197943, ENSG00000198106, ENSG00000198948, ENSG00000199480, ENSG00000200084, ENSG00000200570, ENSG00000200895, ENSG00000201912, ENSG00000202360, ENSG00000203441,
ENSG00000203546, ENSG00000203709, ENSG00000203761, ENSG00000203804, ENSG00000204685, ENSG00000205361, ENSG00000205464, ENSG00000205622, ENSG00000205754, ENSG00000206120, ENSG00000206417, ENSG00000206549, ENSG00000206828, ENSG00000212127, ENSG00000212397, ENSG00000213028, ENSG00000213077, ENSG00000213160, ENSG00000213172, ENSG00000213204, ENSG00000213297, ENSG00000213331, ENSG00000213430, ENSG00000213513, ENSG00000213785,
ENSG00000213904, ENSG00000214190, ENSG00000214204, ENSG00000214347, ENSG00000214439, ENSG00000214525, ENSG00000214533, ENSG00000214646, ENSG00000214772, ENSG00000214826, ENSG00000214900, ENSG00000215067, ENSG00000215096, ENSG00000215154, ENSG00000215288, ENSG00000215296, ENSG00000215589, ENSG00000215838, ENSG00000216324, ENSG00000216621, ENSG00000216775, ENSG00000217159, ENSG00000217495, ENSG00000217643, ENSG00000217680,
ENSG00000217746, ENSG00000217801, ENSG00000217825, ENSG00000218233, ENSG00000218483, ENSG00000218902, ENSG00000219222, ENSG00000219280, ENSG00000219608, ENSG00000219993, ENSG00000220506, ENSG00000220540, ENSG00000222496, ENSG00000223398, ENSG00000223419, ENSG00000223473, ENSG00000223478, ENSG00000223503, ENSG00000223508, ENSG00000223516, ENSG00000223546, ENSG00000223571, ENSG00000223605, ENSG00000223635, ENSG00000223725,
ENSG00000223734, ENSG00000223745, ENSG00000223791, ENSG00000223797, ENSG00000223813, ENSG00000223815, ENSG00000223993, ENSG00000224001, ENSG00000224032, ENSG00000224043, ENSG00000224063, ENSG00000224078, ENSG00000224093, ENSG00000224128, ENSG00000224157, ENSG00000224162, ENSG00000224167, ENSG00000224307, ENSG00000224334, ENSG00000224358, ENSG00000224412, ENSG00000224467, ENSG00000224505, ENSG00000224565, ENSG00000224579,
ENSG00000224616, ENSG00000224647, ENSG00000224671, ENSG00000224758, ENSG00000224806, ENSG00000224864, ENSG00000224897, ENSG00000224988, ENSG00000225226, ENSG00000225255, ENSG00000225259, ENSG00000225406, ENSG00000225506, ENSG00000225507, ENSG00000225510, ENSG00000225511, ENSG00000225521, ENSG00000225642, ENSG00000225675, ENSG00000225727, ENSG00000225746, ENSG00000225760, ENSG00000225880, ENSG00000225885, ENSG00000225964,
ENSG00000225969, ENSG00000225978, ENSG00000225979, ENSG00000226149, ENSG00000226196, ENSG00000226370, ENSG00000226419, ENSG00000226441, ENSG00000226445, ENSG00000226472, ENSG00000226473, ENSG00000226537, ENSG00000226580, ENSG00000226659, ENSG00000226702, ENSG00000226747, ENSG00000226803, ENSG00000226840, ENSG00000226853, ENSG00000226856, ENSG00000226864, ENSG00000226912, ENSG00000226933, ENSG00000226944, ENSG00000227028,
ENSG00000227036, ENSG00000227110, ENSG00000227138, ENSG00000227141, ENSG00000227173, ENSG00000227195, ENSG00000227198, ENSG00000227245, ENSG00000227376, ENSG00000227406, ENSG00000227492, ENSG00000227508, ENSG00000227634, ENSG00000227671, ENSG00000227702, ENSG00000227706, ENSG00000227709, ENSG00000227710, ENSG00000227775, ENSG00000227817, ENSG00000227882, ENSG00000227925, ENSG00000227946, ENSG00000228015, ENSG00000228044,
ENSG00000228067, ENSG00000228074, ENSG00000228076, ENSG00000228078, ENSG00000228111, ENSG00000228144, ENSG00000228175, ENSG00000228238, ENSG00000228242, ENSG00000228265, ENSG00000228274, ENSG00000228288, ENSG00000228289, ENSG00000228293, ENSG00000228323, ENSG00000228327, ENSG00000228350, ENSG00000228393, ENSG00000228430, ENSG00000228481, ENSG00000228506, ENSG00000228572, ENSG00000228624, ENSG00000228639, ENSG00000228643,
ENSG00000228667, ENSG00000228770, ENSG00000228782, ENSG00000228791, ENSG00000228816, ENSG00000228823, ENSG00000228839, ENSG00000228903, ENSG00000228952, ENSG00000228968, ENSG00000228999, ENSG00000229016, ENSG00000229052, ENSG00000229060, ENSG00000229090, ENSG00000229097, ENSG00000229119, ENSG00000229228, ENSG00000229282, ENSG00000229291, ENSG00000229336, ENSG00000229358, ENSG00000229385, ENSG00000229388, ENSG00000229400,
ENSG00000229539, ENSG00000229559, ENSG00000229582, ENSG00000229599, ENSG00000229612, ENSG00000229666, ENSG00000229692, ENSG00000229754, ENSG00000229758, ENSG00000229858, ENSG00000229862, ENSG00000229922, ENSG00000229931, ENSG00000229947, ENSG00000229989, ENSG00000230140, ENSG00000230155, ENSG00000230185, ENSG00000230212, ENSG00000230258, ENSG00000230284, ENSG00000230287, ENSG00000230310, ENSG00000230337, ENSG00000230427,
ENSG00000230478, ENSG00000230515, ENSG00000230530, ENSG00000230617, ENSG00000230630, ENSG00000230658, ENSG00000230668, ENSG00000230695, ENSG00000230731, ENSG00000230832, ENSG00000230929, ENSG00000230955, ENSG00000230964, ENSG00000231071, ENSG00000231136, ENSG00000231138, ENSG00000231153, ENSG00000231154, ENSG00000231188, ENSG00000231196, ENSG00000231258, ENSG00000231294, ENSG00000231304, ENSG00000231467, ENSG00000231471,
ENSG00000231529, ENSG00000231544, ENSG00000231584, ENSG00000231703, ENSG00000231739, ENSG00000231743, ENSG00000231770, ENSG00000231793, ENSG00000231856, ENSG00000231881, ENSG00000231933, ENSG00000231991, ENSG00000232057, ENSG00000232098, ENSG00000232104, ENSG00000232162, ENSG00000232298, ENSG00000232437, ENSG00000232445, ENSG00000232504, ENSG00000232518, ENSG00000232528, ENSG00000232595, ENSG00000232606, ENSG00000232675,
ENSG00000232690, ENSG00000232701, ENSG00000232702, ENSG00000232727, ENSG00000232874, ENSG00000232879, ENSG00000232897, ENSG00000232909, ENSG00000232916, ENSG00000232963, ENSG00000233037, ENSG00000233038, ENSG00000233170, ENSG00000233189, ENSG00000233203, ENSG00000233246, ENSG00000233264, ENSG00000233292, ENSG00000233327, ENSG00000233383, ENSG00000233396, ENSG00000233403, ENSG00000233405, ENSG00000233438, ENSG00000233473,
ENSG00000233483, ENSG00000233491, ENSG00000233509, ENSG00000233516, ENSG00000233547, ENSG00000233626, ENSG00000233672, ENSG00000233723, ENSG00000233797, ENSG00000233846, ENSG00000233860, ENSG00000233876, ENSG00000233933, ENSG00000233937, ENSG00000233975, ENSG00000234004, ENSG00000234036, ENSG00000234107, ENSG00000234169, ENSG00000234193, ENSG00000234494, ENSG00000234509, ENSG00000234663, ENSG00000234690, ENSG00000234782,
ENSG00000234816, ENSG00000234821, ENSG00000234872, ENSG00000234886, ENSG00000234928, ENSG00000235021, ENSG00000235042, ENSG00000235058, ENSG00000235072, ENSG00000235084, ENSG00000235088, ENSG00000235129, ENSG00000235159, ENSG00000235181, ENSG00000235182, ENSG00000235189, ENSG00000235214, ENSG00000235243, ENSG00000235297, ENSG00000235303, ENSG00000235354, ENSG00000235361, ENSG00000235366, ENSG00000235371, ENSG00000235449,
ENSG00000235494, ENSG00000235501, ENSG00000235513, ENSG00000235645, ENSG00000235647, ENSG00000235790, ENSG00000235811, ENSG00000235911, ENSG00000235924, ENSG00000235944, ENSG00000236008, ENSG00000236021, ENSG00000236053, ENSG00000236086, ENSG00000236164, ENSG00000236200, ENSG00000236244, ENSG00000236269, ENSG00000236318, ENSG00000236325, ENSG00000236352, ENSG00000236408, ENSG00000236445, ENSG00000236514, ENSG00000236519,
ENSG00000236527, ENSG00000236591, ENSG00000236612, ENSG00000236615, ENSG00000236643, ENSG00000236677, ENSG00000236751, ENSG00000236848, ENSG00000236930, ENSG00000237001, ENSG00000237021, ENSG00000237054, ENSG00000237092, ENSG00000237265, ENSG00000237298, ENSG00000237301, ENSG00000237352, ENSG00000237436, ENSG00000237458, ENSG00000237553, ENSG00000237590, ENSG00000237643, ENSG00000237646, ENSG00000237685, ENSG00000237753,
ENSG00000237757, ENSG00000237797, ENSG00000237844, ENSG00000237864, ENSG00000237945, ENSG00000237978, ENSG00000238029, ENSG00000238072, ENSG00000238123, ENSG00000238132, ENSG00000238199, ENSG00000238250, ENSG00000239332, ENSG00000239523, ENSG00000239544, ENSG00000239556, ENSG00000239600, ENSG00000239828, ENSG00000239899, ENSG00000239944, ENSG00000239969, ENSG00000239985, ENSG00000239986, ENSG00000240050, ENSG00000240281,
ENSG00000240704, ENSG00000240790, ENSG00000240875, ENSG00000240914, ENSG00000241211, ENSG00000241641, ENSG00000241721, ENSG00000241738, ENSG00000242073, ENSG00000242162, ENSG00000242242, ENSG00000242337, ENSG00000242366, ENSG00000242444, ENSG00000242552, ENSG00000242756, ENSG00000243024, ENSG00000243058, ENSG00000243280, ENSG00000243403, ENSG00000243766, ENSG00000243802, ENSG00000243828, ENSG00000244036, ENSG00000244167,
ENSG00000244265, ENSG00000244300, ENSG00000244560, ENSG00000244573, ENSG00000244649, ENSG00000244879, ENSG00000245059, ENSG00000245261, ENSG00000245281, ENSG00000245322, ENSG00000245526, ENSG00000245552, ENSG00000245694, ENSG00000245750, ENSG00000245904, ENSG00000245910, ENSG00000245958, ENSG00000246250, ENSG00000246263, ENSG00000246316, ENSG00000246323, ENSG00000246334, ENSG00000246560, ENSG00000246982, ENSG00000247199,
ENSG00000247324, ENSG00000247570, ENSG00000247735, ENSG00000248101, ENSG00000248121, ENSG00000248138, ENSG00000248161, ENSG00000248222, ENSG00000248275, ENSG00000248343, ENSG00000248503, ENSG00000248537, ENSG00000248682, ENSG00000248693, ENSG00000248696, ENSG00000248881, ENSG00000248884, ENSG00000248925, ENSG00000248993, ENSG00000248996, ENSG00000249068, ENSG00000249069, ENSG00000249071, ENSG00000249112, ENSG00000249116,
ENSG00000249141, ENSG00000249216, ENSG00000249219, ENSG00000249240, ENSG00000249249, ENSG00000249262, ENSG00000249287, ENSG00000249345, ENSG00000249352, ENSG00000249372, ENSG00000249407, ENSG00000249494, ENSG00000249514, ENSG00000249551, ENSG00000249572, ENSG00000249590, ENSG00000249593, ENSG00000249623, ENSG00000249673, ENSG00000249743, ENSG00000249844, ENSG00000249881, ENSG00000249888, ENSG00000249898, ENSG00000250061,
ENSG00000250222, ENSG00000250264, ENSG00000250271, ENSG00000250299, ENSG00000250309, ENSG00000250330, ENSG00000250339, ENSG00000250362, ENSG00000250482, ENSG00000250603, ENSG00000250651, ENSG00000250698, ENSG00000250721, ENSG00000250727, ENSG00000250740, ENSG00000250770, ENSG00000250815, ENSG00000250921, ENSG00000250922, ENSG00000250938, ENSG00000251131, ENSG00000251151, ENSG00000251159, ENSG00000251164, ENSG00000251182,
ENSG00000251209, ENSG00000251250, ENSG00000251292, ENSG00000251301, ENSG00000251317, ENSG00000251378, ENSG00000251396, ENSG00000251405, ENSG00000251445, ENSG00000251535, ENSG00000251537, ENSG00000251609, ENSG00000251639, ENSG00000252139, ENSG00000252211, ENSG00000253047, ENSG00000253049, ENSG00000253186, ENSG00000253227, ENSG00000253320, ENSG00000253330, ENSG00000253390, ENSG00000253496, ENSG00000253543, ENSG00000253582,
ENSG00000253603, ENSG00000253633, ENSG00000253677, ENSG00000253695, ENSG00000253701, ENSG00000253819, ENSG00000253894, ENSG00000253907, ENSG00000253954, ENSG00000253981, ENSG00000253991, ENSG00000254027, ENSG00000254067, ENSG00000254086, ENSG00000254119, ENSG00000254163, ENSG00000254233, ENSG00000254262, ENSG00000254275, ENSG00000254363, ENSG00000254387, ENSG00000254427, ENSG00000254433, ENSG00000254450, ENSG00000254457,
ENSG00000254554, ENSG00000254635, ENSG00000254638, ENSG00000254678, ENSG00000254687, ENSG00000254692, ENSG00000254732, ENSG00000254860, ENSG00000254871, ENSG00000254929, ENSG00000254957, ENSG00000254979, ENSG00000255045, ENSG00000255054, ENSG00000255073, ENSG00000255104, ENSG00000255121, ENSG00000255139, ENSG00000255145, ENSG00000255159, ENSG00000255198, ENSG00000255220, ENSG00000255234, ENSG00000255254, ENSG00000255267,
ENSG00000255292, ENSG00000255313, ENSG00000255339, ENSG00000255427, ENSG00000255432, ENSG00000255508, ENSG00000255513, ENSG00000255517, ENSG00000255518, ENSG00000255539, ENSG00000255568, ENSG00000255663, ENSG00000255760, ENSG00000255790, ENSG00000255835, ENSG00000255921, ENSG00000255992, ENSG00000256028, ENSG00000256073, ENSG00000256077, ENSG00000256083, ENSG00000256100, ENSG00000256128, ENSG00000256164, ENSG00000256167,
ENSG00000256206, ENSG00000256271, ENSG00000256353, ENSG00000256377, ENSG00000256407, ENSG00000256417, ENSG00000256448, ENSG00000256632, ENSG00000256646, ENSG00000256709, ENSG00000256742, ENSG00000256825, ENSG00000256837, ENSG00000256861, ENSG00000256950, ENSG00000256966, ENSG00000257052, ENSG00000257065, ENSG00000257097, ENSG00000257119, ENSG00000257135, ENSG00000257137, ENSG00000257155, ENSG00000257193, ENSG00000257221,
ENSG00000257252, ENSG00000257303, ENSG00000257355, ENSG00000257379, ENSG00000257390, ENSG00000257433, ENSG00000257645, ENSG00000257718, ENSG00000257720, ENSG00000257800, ENSG00000257808, ENSG00000257839, ENSG00000257912, ENSG00000257921, ENSG00000257951, ENSG00000257966, ENSG00000257985, ENSG00000258017, ENSG00000258038, ENSG00000258048, ENSG00000258086, ENSG00000258101, ENSG00000258168, ENSG00000258186, ENSG00000258230,
ENSG00000258256, ENSG00000258271, ENSG00000258311, ENSG00000258325, ENSG00000258336, ENSG00000258358, ENSG00000258384, ENSG00000258446, ENSG00000258457, ENSG00000258465, ENSG00000258529, ENSG00000258535, ENSG00000258539, ENSG00000258620, ENSG00000258623, ENSG00000258624, ENSG00000258653, ENSG00000258658, ENSG00000258665, ENSG00000258674, ENSG00000258675, ENSG00000258677, ENSG00000258691, ENSG00000258704, ENSG00000258728,
ENSG00000258743, ENSG00000258752, ENSG00000258830, ENSG00000258856, ENSG00000258924, ENSG00000258957, ENSG00000258973, ENSG00000258996, ENSG00000259003, ENSG00000259021, ENSG00000259066, ENSG00000259080, ENSG00000259084, ENSG00000259088, ENSG00000259106, ENSG00000259130, ENSG00000259132, ENSG00000259164, ENSG00000259171, ENSG00000259215, ENSG00000259241, ENSG00000259251, ENSG00000259288, ENSG00000259316, ENSG00000259349,
ENSG00000259380, ENSG00000259404, ENSG00000259425, ENSG00000259467, ENSG00000259474, ENSG00000259498, ENSG00000259522, ENSG00000259562, ENSG00000259564, ENSG00000259595, ENSG00000259641, ENSG00000259675, ENSG00000259712, ENSG00000259747, ENSG00000259755, ENSG00000259763, ENSG00000259788, ENSG00000259826, ENSG00000259827, ENSG00000259856, ENSG00000259867, ENSG00000259905, ENSG00000259943, ENSG00000259953, ENSG00000260000,
ENSG00000260018, ENSG00000260031, ENSG00000260051, ENSG00000260101, ENSG00000260156, ENSG00000260170, ENSG00000260173, ENSG00000260213, ENSG00000260219, ENSG00000260232, ENSG00000260233, ENSG00000260239, ENSG00000260282, ENSG00000260342, ENSG00000260352, ENSG00000260404, ENSG00000260420, ENSG00000260430, ENSG00000260443, ENSG00000260475, ENSG00000260493, ENSG00000260498, ENSG00000260519, ENSG00000260526, ENSG00000260537,
ENSG00000260572, ENSG00000260608, ENSG00000260657, ENSG00000260669, ENSG00000260729, ENSG00000260735, ENSG00000260742, ENSG00000260774, ENSG00000260778, ENSG00000260803, ENSG00000260806, ENSG00000260874, ENSG00000260887, ENSG00000260927, ENSG00000260992, ENSG00000261002, ENSG00000261029, ENSG00000261071, ENSG00000261202, ENSG00000261215, ENSG00000261242, ENSG00000261268, ENSG00000261349, ENSG00000261423, ENSG00000261431,
ENSG00000261459, ENSG00000261471, ENSG00000261485, ENSG00000261496, ENSG00000261514, ENSG00000261553, ENSG00000261575, ENSG00000261635, ENSG00000261711, ENSG00000261717, ENSG00000261761, ENSG00000261832, ENSG00000261884, ENSG00000261886, ENSG00000262001, ENSG00000262099, ENSG00000262294, ENSG00000262302, ENSG00000262481, ENSG00000262583, ENSG00000262587, ENSG00000262633, ENSG00000262660, ENSG00000262703, ENSG00000262810,
ENSG00000262879, ENSG00000263020, ENSG00000263063, ENSG00000263212, ENSG00000263293, ENSG00000263300, ENSG00000263307, ENSG00000263396, ENSG00000263809, ENSG00000263873, ENSG00000263884, ENSG00000263934, ENSG00000264058, ENSG00000264070, ENSG00000264150, ENSG00000264176, ENSG00000264289, ENSG00000264772, ENSG00000264845, ENSG00000264907, ENSG00000264920, ENSG00000265008, ENSG00000265118, ENSG00000265233, ENSG00000265818,
ENSG00000266086, ENSG00000266149, ENSG00000266302, ENSG00000266479, ENSG00000266486, ENSG00000266913, ENSG00000266929, ENSG00000266959, ENSG00000266969, ENSG00000267001, ENSG00000267002, ENSG00000267046, ENSG00000267059, ENSG00000267110, ENSG00000267112, ENSG00000267120, ENSG00000267140, ENSG00000267142, ENSG00000267145, ENSG00000267146, ENSG00000267179, ENSG00000267228, ENSG00000267265, ENSG00000267278, ENSG00000267314,
ENSG00000267321, ENSG00000267322, ENSG00000267334, ENSG00000267335, ENSG00000267340, ENSG00000267375, ENSG00000267395, ENSG00000267477, ENSG00000267484, ENSG00000267518, ENSG00000267519, ENSG00000267526, ENSG00000267558, ENSG00000267582, ENSG00000267583, ENSG00000267598, ENSG00000267630, ENSG00000267634, ENSG00000267642, ENSG00000267653, ENSG00000267696, ENSG00000267699, ENSG00000267740, ENSG00000267750, ENSG00000267773,
ENSG00000267858, ENSG00000267881, ENSG00000267980, ENSG00000267986, ENSG00000268061, ENSG00000268107, ENSG00000268133, ENSG00000268163, ENSG00000268173, ENSG00000268230, ENSG00000268267, ENSG00000268282, ENSG00000268400, ENSG00000268643, ENSG00000268744, ENSG00000268750, ENSG00000268784, ENSG00000268790, ENSG00000268858, ENSG00000268889, ENSG00000268892, ENSG00000269019, ENSG00000269054, ENSG00000269139, ENSG00000269145,
ENSG00000269243, ENSG00000269307, ENSG00000269352, ENSG00000269403, ENSG00000269458, ENSG00000269476, ENSG00000269519, ENSG00000269533, ENSG00000269590, ENSG00000269646, ENSG00000269755, ENSG00000269761, ENSG00000269921, ENSG00000269954, ENSG00000269961, ENSG00000269968, ENSG00000270024, ENSG00000270069, ENSG00000270084, ENSG00000270090, ENSG00000270136, ENSG00000270149, ENSG00000270177, ENSG00000270248, ENSG00000270269,
ENSG00000270308, ENSG00000270316, ENSG00000270332, ENSG00000270344, ENSG00000270347, ENSG00000270419, ENSG00000270422, ENSG00000270433, ENSG00000270500, ENSG00000270562, ENSG00000270620, ENSG00000270655, ENSG00000270673, ENSG00000270694, ENSG00000270708, ENSG00000270729, ENSG00000270745, ENSG00000270753, ENSG00000270759, ENSG00000270761, ENSG00000270876, ENSG00000270896, ENSG00000270902, ENSG00000270912, ENSG00000270916,
ENSG00000271002, ENSG00000271040, ENSG00000271159, ENSG00000271173, ENSG00000271177, ENSG00000271220, ENSG00000271240, ENSG00000271361, ENSG00000271380, ENSG00000271412, ENSG00000271414, ENSG00000271443, ENSG00000271538, ENSG00000271586, ENSG00000271616, ENSG00000271714, ENSG00000271741, ENSG00000271779, ENSG00000271853, ENSG00000271890, ENSG00000271991, ENSG00000272081, ENSG00000272086, ENSG00000272104, ENSG00000272145,
ENSG00000272146, ENSG00000272162, ENSG00000272192, ENSG00000272195, ENSG00000272273, ENSG00000272282, ENSG00000272298, ENSG00000272446, ENSG00000272459, ENSG00000272523, ENSG00000272524, ENSG00000272525, ENSG00000272546, ENSG00000272556, ENSG00000272617, ENSG00000272645, ENSG00000272647, ENSG00000272662, ENSG00000272663, ENSG00000272677, ENSG00000272679, ENSG00000272693, ENSG00000272721, ENSG00000272741, ENSG00000272752,
ENSG00000272762, ENSG00000272772, ENSG00000272801, ENSG00000272815, ENSG00000272822, ENSG00000272869, ENSG00000272888, ENSG00000272894, ENSG00000272896, ENSG00000272916, ENSG00000272921, ENSG00000272931, ENSG00000272967, ENSG00000272994, ENSG00000273004, ENSG00000273015, ENSG00000273025, ENSG00000273049, ENSG00000273062, ENSG00000273154, ENSG00000273155, ENSG00000273179, ENSG00000273184, ENSG00000273189, ENSG00000273217
